Organism: Sus scrofa
Source: Gene Ontology annotations
Aspect: biological process
Evidence codes: IBA biological aspect of ancestor; IEA electronic annotation; ISS sequence or structural similarity

Genes annotated directly (8):
- UNC119 (unc-119 lipid binding chaperone): involved in, IBA; IEA
- SURF4 (surfeit 4): involved in, IEA
- SAR1B (secretion associated Ras related GTPase 1B): involved in, ISS; IEA
- MIA3 (MIA SH3 domain ER export factor 3): involved in, IEA
- ACADS (acyl-CoA dehydrogenase short chain): involved in, IBA; IEA
- ZDHHC17 (zinc finger DHHC-type palmitoyltransferase 17): involved in, IEA
- APOB (apolipoprotein B): involved in, IBA
- LOC100511343 (platelet glycoprotein 4): involved in, IBA

GO term: lipoprotein transport
The directed movement of any conjugated, water-soluble protein in which the nonprotein group consists of a lipid or lipids, into, out of or within a cell, or between cells, by means of some agent such as a transporter or pore.
Identifier: GO:0042953
Parent terms: is a protein transport; is a lipoprotein localization
